# sodium

Organism: Homo sapiens
Source: Harmonizome dataset GAD Gene-Disease Associations
Set type: disease
Association: gene-disease associations curated from genetic association studies
Measurement: genetic association by data aggregation from genome-wide association and other genetic association studies

Genes (21):
- METTL25 (methyltransferase like 25)
- MUCL3 (mucin like 3)
- CCDC59 (coiled-coil domain containing 59)
- CSMD1 (CUB and Sushi multiple domains 1)
- ANO2 (anoctamin 2)
- ING3 (inhibitor of growth family member 3)
- NPAS2 (neuronal PAS domain protein 2)
- AK5 (adenylate kinase 5)
- TSPYL6 (TSPY like 6)
- CHN2 (chimerin 2)
- ITGA1 (integrin subunit alpha 1)
- NTN1 (netrin 1)
- TMX4 (thioredoxin related transmembrane protein 4)
- KCNN3 (potassium calcium-activated channel subfamily N member 3)
- PKD1L1 (polycystin 1 like 1, transient receptor potential channel interacting)
- LARGE1 (LARGE xylosyl- and glucuronyltransferase 1)
- COL28A1 (collagen type XXVIII alpha 1 chain)
- NFIB (nuclear factor I B)
- PLA2G4E (phospholipase A2 group IVE)
- SHB (SH2 domain containing adaptor protein B)
- ACYP2 (acylphosphatase 2)
